# retinal ischemia

Organism: Rattus norvegicus
Source: Rat Genome Database disease ontology annotations
Evidence codes: IEP expression pattern; ISO sequence orthology

An ischemia that is characterized by restriction in blood supply to the retina.

Genes annotated directly (8):
- Thy1 (Thy-1 cell surface antigen): treatment, IEP PMID:23537149
- Vegfa (vascular endothelial growth factor A): treatment, IEP PMID:23537149
- Mmp9 (matrix metallopeptidase 9): treatment, IEP PMID:23537149
- Ptger4 (prostaglandin E receptor 4): IEP PMID:12821538
- H19 (H19 imprinted maternally expressed transcript): ameliorates, ISO PMID:31127201
- Hif1a (hypoxia inducible factor 1 subunit alpha): treatment, IEP PMID:23537149
- Ngb (neuroglobin): IEP PMID:22553688
- Hmox1 (heme oxygenase 1): treatment, IEP PMID:23537149

Identifier: DOID:12510
Parent terms: is a retinal vascular disease; is a ischemia
